# Phosphorus

Organism: Homo sapiens
Source: Enrichr library PhenGenI Association 2021
Set type: genes mapped to variants associated with a trait
Resource: https://www.ncbi.nlm.nih.gov/gap/phegeni

Genes (33):
- ABCG8 (ATP binding cassette subfamily G member 8)
- ABO (ABO, alpha 1-3-N-acetylgalactosaminyltransferase and alpha 1-3-galactosyltransferase)
- ALPL (alkaline phosphatase, biomineralization associated)
- CSTA (cystatin A)
- DAB2IP (DAB2 interacting protein)
- DEPDC1 (DEP domain containing 1)
- DKK1 (dickkopf Wnt signaling pathway inhibitor 1)
- ELMO1 (engulfment and cell motility 1)
- ERC2 (ELKS/RAB6-interacting/CAST family member 2)
- FERRY3 (FERRY endosomal RAB5 effector complex subunit 3)
- GALNTL6 (polypeptide N-acetylgalactosaminyltransferase like 6)
- GLRX (glutaredoxin)
- HMGB1P17 (high mobility group box 1 pseudogene 17)
- HSPD1P11 (heat shock protein family D (Hsp60) member 1 pseudogene 11)
- IP6K3 (inositol hexakisphosphate kinase 3)
- LINC01122 (long independently transcribed non-coding RNA 1122)
- LOC153910 (uncharacterized LOC153910)
- LYPLA1P2 (LYPLA1 pseudogene 2)
- MDGA2 (MAM domain containing glycosylphosphatidylinositol anchor 2)
- MRPL50P1 (mitochondrial ribosomal protein L50 pseudogene 1)
- MTND2P7 (MT-ND2 pseudogene 7)
- NPAP1P6 (nuclear pore associated protein 1 pseudogene 6)
- PDE7B (phosphodiesterase 7B)
- PFN1P10 (profilin 1 pseudogene 10)
- RPL21P36 (ribosomal protein L21 pseudogene 36)
- RPL31P44 (ribosomal protein L31 pseudogene 44)
- RPL36AP23 (ribosomal protein L36a pseudogene 23)
- SOX2-OT (SOX2 overlapping transcript)
- THAP12P3 (THAP domain containing 12 pseudogene 3)
- TLE4 (TLE family member 4, transcriptional corepressor)
- TXNDC2 (thioredoxin domain containing 2)
- VAPA (VAMP associated protein A)
- ZFAT (zinc finger and AT-hook domain containing)
